# malaria pathway

Organism: Homo sapiens
Source: Rat Genome Database Pathway Ontology annotations
Evidence codes: IEA electronic annotation

Several species of the protozoan parasite Plasmodium can infect humans and cause malaria. Severe malaria, which is primarily caused by Plasmodium falciparum, can lead to death and the fatalities are mostly children. Deregulated induction of cytokines appears to play a role in the infection.

Genes annotated directly: IEA from KEGG (51):
ACKR1, CCL2, CD36, CD40, CD40LG, CD81, COMP, CR1, CSF3, CXCL8, GYPA, GYPB, GYPC, HBA1, HBA2, HBB, HBD, HGF, ICAM1, IFNG, IL10, IL12A, IL18, IL1B, IL6,
ITGAL, ITGB2, KLRB1, KLRK1, LRP1, MET, MYD88, PECAM1, SDC1, SDC2, SDC3, SDC4, SELE, SELP, TGFB1, TGFB2, TGFB3, THBS1, THBS2, THBS3, THBS4, TLR2, TLR4, TLR9, TNF,
VCAM1

Identifier: PW:0001051
Synonyms: malaria infection pathway; Plasmodium infection pathway
Parent terms: is a infectious disease pathway
